Relations of Homo sapiens KLF15 in curated interaction databases, through Pathway Commons

KLF15 interacts with ABCD3 (IntAct/BioGRID) [PMID 35140242]; ADD3 (IntAct/BioGRID) [PMID 28514442]; AIRIM (IntAct/BioGRID) [PMID 32296183]; AKAP8 (IntAct/BioGRID) [PMID 35140242]; AKAP8L (IntAct/BioGRID) [PMID 35140242]; AMY1A (BioGRID) [PMID 33961781]; AMY1B (BioGRID) [PMID 33961781]; AMY1C (BioGRID) [PMID 33961781]; ANKS1A (IntAct/BioGRID) [PMID 25814554]; APPL1 (IntAct/BioGRID) [PMID 25814554]; ARID2 (IntAct/BioGRID) [PMID 35140242]; ARID3A (IntAct/BioGRID) [PMID 35140242]; ARID4B (IntAct/BioGRID) [PMID 35140242]; ATAD3A (IntAct/BioGRID) [PMID 35140242]; BAG6 (IntAct) [PMID 32814053]; BANP (IntAct/BioGRID) [PMID 32296183]; BCL9 (IntAct/BioGRID) [PMID 35140242]; BCOR (IntAct/BioGRID) [PMID 35140242]; BCORL1 (IntAct/BioGRID) [PMID 35016035, 35140242]; BLM (IntAct/BioGRID) [PMID 35140242]; BRD7 (IntAct/BioGRID) [PMID 35140242]; BRD8 (IntAct/BioGRID) [PMID 35140242]; BRMS1L (IntAct/BioGRID) [PMID 35140242]; C11orf68 (IntAct/BioGRID) [PMID 32296183]; C7orf50 (IntAct/BioGRID) [PMID 35140242].
KLF15 interacts with CAPRIN1 (IntAct/BioGRID) [PMID 35140242]; CCAR2 (IntAct/BioGRID) [PMID 35140242]; CCDC57 (IntAct/BioGRID) [PMID 32296183]; CIC (IntAct/BioGRID) [PMID 35140242]; COL1A1 (BioGRID) [PMID 33961781]; COL26A1 (IntAct) [PMID 32814053]; COL6A1 (IntAct) [PMID 35016035]; CREBBP (IntAct/BioGRID) [PMID 35016035, 35140242]; CRK (IntAct/BioGRID) [PMID 25814554]; CTCF (IntAct/BioGRID) [PMID 35140242]; CXCL3 (IntAct) [PMID 33179750]; DAP3 (IntAct/BioGRID) [PMID 35140242]; DCAF7 (IntAct/BioGRID) [PMID 35140242]; DDX24 (IntAct/BioGRID) [PMID 35140242]; DDX27 (IntAct/BioGRID) [PMID 35140242]; DDX56 (IntAct/BioGRID) [PMID 35140242]; DHX30 (IntAct/BioGRID) [PMID 35140242]; DNALI1 (IntAct) [PMID 32814053]; DR1 (IntAct) [PMID 32814053]; DVL3 (IntAct/BioGRID) [PMID 32296183]; E2F6 (IntAct/BioGRID) [PMID 35140242]; EBNA1BP2 (IntAct/BioGRID) [PMID 35140242]; EHMT1 (IntAct/BioGRID) [PMID 35140242]; EHMT2 (IntAct/BioGRID) [PMID 35140242]; EIF3A (IntAct/BioGRID) [PMID 35140242].
KLF15 interacts with EIF3B (IntAct/BioGRID) [PMID 35140242]; EIF3G (IntAct/BioGRID) [PMID 35140242]; EIF3H (IntAct/BioGRID) [PMID 35140242]; EMD (IntAct/BioGRID) [PMID 35140242]; EMSY (IntAct/BioGRID) [PMID 35140242]; EP300 (IntAct/BioGRID) [PMID 23999430, 35016035, 35140242]; EP400 (IntAct/BioGRID) [PMID 35140242]; EPC1 (IntAct/BioGRID) [PMID 35140242]; EPC2 (IntAct/BioGRID) [PMID 35140242]; ERF (IntAct/BioGRID) [PMID 35016035, 35140242]; FAR1 (IntAct/BioGRID) [PMID 35140242]; FBRS (IntAct/BioGRID) [PMID 35140242]; FOS (IntAct) [PMID 32814053]; FOXK1 (IntAct/BioGRID) [PMID 35140242]; FOXP4 (IntAct/BioGRID) [PMID 35140242]; FTSJ3 (IntAct/BioGRID) [PMID 35140242]; G3BP1 (IntAct/BioGRID) [PMID 35140242]; GADD45GIP1 (IntAct/BioGRID) [PMID 35140242]; GATAD1 (IntAct/BioGRID) [PMID 35140242]; GMEB1 (IntAct/BioGRID) [PMID 35140242]; GMEB2 (IntAct/BioGRID) [PMID 35016035, 35140242]; GNL3 (IntAct/BioGRID) [PMID 35140242]; GPX1 (IntAct) [PMID 35016035]; GRB2 (IntAct) [PMID 32814053]; GRIA1 (IntAct) [PMID 32814053].
KLF15 interacts with GRN (IntAct) [PMID 32814053]; GSE1 (IntAct/BioGRID) [PMID 35140242]; GTF2B (IntAct) [PMID 32814053]; GTF2I (IntAct/BioGRID) [PMID 35140242]; GTF3C3 (IntAct) [PMID 32814053]; GTPBP4 (IntAct/BioGRID) [PMID 35140242]; HACD3 (IntAct/BioGRID) [PMID 35140242]; HIC2 (IntAct/BioGRID) [PMID 35140242]; HIVEP1 (IntAct/BioGRID) [PMID 35140242]; HNF4A (BIND) [PMID 14988562]; HNRNPF (IntAct/BioGRID) [PMID 32296183]; HNRNPH3 (IntAct/BioGRID) [PMID 35140242]; HNRNPUL1 (IntAct/BioGRID) [PMID 35140242]; HNRNPUL2 (IntAct/BioGRID) [PMID 35140242]; HP1BP3 (IntAct/BioGRID) [PMID 35140242]; HSF1 (IntAct) [PMID 32814053]; HSPB1 (IntAct) [PMID 32814053]; IGF2BP1 (IntAct/BioGRID) [PMID 35140242]; IGF2BP3 (IntAct/BioGRID) [PMID 35140242]; IL23A (IntAct) [PMID 33179750]; ILF2 (IntAct/BioGRID) [PMID 35140242]; ING1 (IntAct/BioGRID) [PMID 35140242]; ING3 (IntAct/BioGRID) [PMID 35140242]; IPO7 (IntAct) [PMID 35016035]; IRS4 (IntAct/BioGRID) [PMID 35140242].
KLF15 interacts with KAT2B (BioGRID) [PMID 18586263]; KBTBD7 (IntAct/BioGRID) [PMID 32296183]; KDM2A (IntAct) [PMID 35016035]; KDM2B (IntAct/BioGRID) [PMID 35140242]; KDM6A (IntAct/BioGRID) [PMID 35140242]; KHDRBS1 (IntAct/BioGRID) [PMID 35140242]; KIF1B (IntAct) [PMID 32814053]; KLF11 (IntAct) [PMID 32814053]; KMT2C (IntAct/BioGRID) [PMID 35140242]; KMT2D (IntAct/BioGRID) [PMID 35140242]; L3MBTL2 (IntAct/BioGRID) [PMID 35140242]; LARP1 (IntAct/BioGRID) [PMID 35140242]; LBR (IntAct/BioGRID) [PMID 35140242]; LIN54 (IntAct/BioGRID) [PMID 35140242]; LIN9 (IntAct/BioGRID) [PMID 35140242]; LRRC59 (IntAct/BioGRID) [PMID 35140242]; LSM14A (IntAct/BioGRID) [PMID 35140242]; LSS (IntAct) [PMID 35016035]; MAML1 (IntAct/BioGRID) [PMID 35140242]; MAP7 (IntAct/BioGRID) [PMID 35140242]; MAP7D1 (IntAct/BioGRID) [PMID 35140242]; MAT2A (IntAct) [PMID 32814053]; MAZ (IntAct/BioGRID) [PMID 35016035, 35140242]; MED15 (IntAct/BioGRID) [PMID 35140242]; MGA (IntAct/BioGRID) [PMID 35016035, 35140242].
KLF15 interacts with MMUT (BioGRID) [PMID 33961781]; MRPL1 (IntAct/BioGRID) [PMID 35140242]; MRPL10 (IntAct/BioGRID) [PMID 35140242]; MRPL12 (IntAct/BioGRID) [PMID 35140242]; MRPL13 (IntAct/BioGRID) [PMID 35140242]; MRPL15 (IntAct/BioGRID) [PMID 35140242]; MRPL16 (IntAct/BioGRID) [PMID 35140242]; MRPL17 (IntAct/BioGRID) [PMID 35140242]; MRPL20 (IntAct/BioGRID) [PMID 35140242]; MRPL21 (IntAct/BioGRID) [PMID 35140242]; MRPL22 (IntAct/BioGRID) [PMID 35140242]; MRPL24 (IntAct/BioGRID) [PMID 35140242]; MRPL28 (IntAct/BioGRID) [PMID 35140242]; MRPL34 (IntAct) [PMID 35016035]; MRPL37 (IntAct/BioGRID) [PMID 35140242]; MRPL38 (IntAct/BioGRID) [PMID 35140242]; MRPL4 (IntAct/BioGRID) [PMID 35140242]; MRPL41 (IntAct/BioGRID) [PMID 35140242]; MRPL43 (IntAct/BioGRID) [PMID 35140242]; MRPL44 (IntAct/BioGRID) [PMID 35140242]; MRPL47 (IntAct/BioGRID) [PMID 35140242]; MRPS14 (IntAct/BioGRID) [PMID 35140242]; MRPS15 (IntAct/BioGRID) [PMID 35140242]; MRPS16 (IntAct/BioGRID) [PMID 35140242]; MRPS18A (IntAct/BioGRID) [PMID 35140242].
KLF15 interacts with MRPS18B (IntAct/BioGRID) [PMID 35140242]; MRPS2 (IntAct/BioGRID) [PMID 35140242]; MRPS21 (IntAct/BioGRID) [PMID 35140242]; MRPS22 (IntAct/BioGRID) [PMID 35140242]; MRPS23 (IntAct/BioGRID) [PMID 35140242]; MRPS25 (IntAct/BioGRID) [PMID 35140242]; MRPS26 (IntAct/BioGRID) [PMID 35140242]; MRPS27 (IntAct/BioGRID) [PMID 35140242]; MRPS28 (IntAct/BioGRID) [PMID 35140242]; MRPS31 (IntAct/BioGRID) [PMID 35140242]; MRPS34 (IntAct/BioGRID) [PMID 35140242]; MRPS35 (IntAct/BioGRID) [PMID 35140242]; MRPS5 (IntAct/BioGRID) [PMID 35140242]; MRPS6 (IntAct/BioGRID) [PMID 35140242]; MRPS7 (IntAct/BioGRID) [PMID 35140242]; MRPS9 (IntAct/BioGRID) [PMID 35140242]; MRS2 (IntAct/BioGRID) [PMID 35140242]; MRTO4 (IntAct/BioGRID) [PMID 35140242]; MYBBP1A (IntAct/BioGRID) [PMID 35140242]; MYBL2 (IntAct/BioGRID) [PMID 35140242]; NCOA1 (IntAct/BioGRID) [PMID 35140242]; NCOA2 (IntAct/BioGRID) [PMID 35016035, 35140242]; NCOA3 (IntAct/BioGRID) [PMID 35140242]; NCOR1 (IntAct/BioGRID) [PMID 35140242]; NCOR2 (IntAct/BioGRID) [PMID 35140242].
KLF15 interacts with NFRKB (IntAct/BioGRID) [PMID 35016035, 35140242]; NFYC (IntAct/BioGRID) [PMID 32296183]; NIFK (IntAct/BioGRID) [PMID 35140242]; NIPBL (IntAct/BioGRID) [PMID 35140242]; NOL4L (IntAct/BioGRID) [PMID 35140242]; NOP14 (IntAct/BioGRID) [PMID 35140242]; NOP16 (IntAct/BioGRID) [PMID 35140242]; NOP53 (IntAct/BioGRID) [PMID 35140242]; NOP56 (IntAct/BioGRID) [PMID 35140242]; NR2C2 (IntAct/BioGRID) [PMID 35016035, 35140242]; NRF1 (IntAct/BioGRID) [PMID 32296183]; NSUN2 (IntAct/BioGRID) [PMID 35140242]; PBRM1 (IntAct/BioGRID) [PMID 35140242]; PCGF1 (IntAct/BioGRID) [PMID 35140242]; PCGF5 (IntAct/BioGRID) [PMID 35140242]; PHB1 (IntAct/BioGRID) [PMID 35140242]; PHF12 (IntAct/BioGRID) [PMID 35140242]; PIAS4 (IntAct) [PMID 32814053]; PIGR (BioGRID) [PMID 33961781]; PIK3R3 (IntAct/BioGRID) [PMID 25814554]; POGZ (IntAct/BioGRID) [PMID 35140242]; POLR1C (IntAct/BioGRID) [PMID 32296183]; PPAN (IntAct/BioGRID) [PMID 35140242]; PPIA (BioGRID) [PMID 33961781]; PPIB (BioGRID) [PMID 33961781].
KLF15 interacts with PPP2R5E (IntAct/BioGRID) [PMID 28514442, 33961781]; PRKAB2 (IntAct/BioGRID) [PMID 24722188, 25416956, 29892012, 31515488, 32296183]; PRKD3 (BioGRID) [PMID 35140242]; PRKN (IntAct) [PMID 32814053]; PRR12 (IntAct/BioGRID) [PMID 35140242]; PRRC2A (IntAct/BioGRID) [PMID 35140242]; PRRC2B (IntAct/BioGRID) [PMID 35140242]; PRRC2C (IntAct/BioGRID) [PMID 35140242]; PSMA1 (IntAct/BioGRID) [PMID 35140242]; PSMA2 (IntAct/BioGRID) [PMID 35140242]; PSMA4 (IntAct/BioGRID) [PMID 35140242]; PSMA5 (IntAct/BioGRID) [PMID 35140242]; PSMA7 (IntAct/BioGRID) [PMID 35140242]; PSMB1 (IntAct/BioGRID) [PMID 35140242]; PSMB3 (IntAct/BioGRID) [PMID 35140242]; PSMB4 (IntAct/BioGRID) [PMID 35140242]; PSMB6 (IntAct/BioGRID) [PMID 35140242]; PSMB7 (IntAct/BioGRID) [PMID 35140242]; PSMC3 (IntAct/BioGRID) [PMID 35140242]; PSMD1 (IntAct/BioGRID) [PMID 35140242]; PTCD3 (IntAct/BioGRID) [PMID 35140242]; PTMS (IntAct/BioGRID) [PMID 35140242]; PWP1 (IntAct/BioGRID) [PMID 35140242]; PYGO2 (IntAct/BioGRID) [PMID 35140242]; QSER1 (IntAct/BioGRID) [PMID 35140242].
KLF15 interacts with RAB11A (IntAct) [PMID 32814053]; RAB1C (IntAct) [PMID 35140242]; RAI2 (IntAct/BioGRID) [PMID 35016035, 35140242]; RB1 (IntAct/BioGRID) [PMID 35140242]; RBM34 (IntAct/BioGRID) [PMID 35140242]; RING1 (IntAct/BioGRID) [PMID 35140242]; RNF11 (IntAct) [PMID 32814053]; RPL26L1 (BioGRID) [PMID 35140242]; RPL28 (IntAct/BioGRID) [PMID 35140242]; RPL36 (IntAct/BioGRID) [PMID 35140242]; RPL36A (BioGRID) [PMID 35140242]; RPL36AL (BioGRID) [PMID 35140242]; RPL37A (IntAct/BioGRID) [PMID 35140242]; RPL39 (BioGRID) [PMID 35140242]; RPS10 (IntAct/BioGRID) [PMID 35140242]; RPS11 (IntAct/BioGRID) [PMID 35140242]; RPS13 (IntAct/BioGRID) [PMID 35140242]; RPS15 (IntAct/BioGRID) [PMID 35140242]; RPS17 (IntAct/BioGRID) [PMID 35140242]; RPS5 (IntAct/BioGRID) [PMID 35140242]; RRP12 (IntAct/BioGRID) [PMID 35140242]; RRP1B (IntAct/BioGRID) [PMID 35140242]; RSL1D1 (IntAct/BioGRID) [PMID 35140242]; RYBP (IntAct/BioGRID) [PMID 35140242]; SAMD11 (IntAct/BioGRID) [PMID 35140242].
KLF15 interacts with SAP130 (IntAct/BioGRID) [PMID 35140242]; SCNM1 (IntAct/BioGRID) [PMID 32296183]; SEC16A (IntAct/BioGRID) [PMID 35140242]; SEC61B (IntAct) [PMID 35016035]; SHFL (IntAct/BioGRID) [PMID 32296183]; SKI (IntAct/BioGRID) [PMID 35140242]; SNCA (IntAct) [PMID 32814053]; SNX13 (IntAct/BioGRID) [PMID 21988832]; SP2 (IntAct) [PMID 35016035]; SQSTM1 (IntAct/BioGRID) [PMID 35140242]; SRC (IntAct) [PMID 32814053]; SSB (IntAct/BioGRID) [PMID 35140242]; STAT3 (IntAct/BioGRID) [PMID 25814554]; STAU1 (IntAct/BioGRID) [PMID 35140242]; SUV39H1 (IntAct/BioGRID) [PMID 23455924]; TAF12 (IntAct/BioGRID) [PMID 35140242]; TAF4 (IntAct/BioGRID) [PMID 35140242]; TAF5 (IntAct/BioGRID) [PMID 35140242]; TAF6 (IntAct/BioGRID) [PMID 35140242]; TARDBP (IntAct) [PMID 32814053]; TCF21 (IntAct/BioGRID) [PMID 21988832]; TCF7L2 (IntAct/BioGRID) [PMID 35016035, 35140242]; TIMM10 (IntAct/BioGRID) [PMID 35140242]; TIMM9 (IntAct/BioGRID) [PMID 35140242]; TNFSF10 (IntAct) [PMID 33179750].
KLF15 interacts with TRIM24 (IntAct/BioGRID) [PMID 35140242]; TRPS1 (IntAct/BioGRID) [PMID 35140242]; TSHZ3 (IntAct/BioGRID) [PMID 35140242]; VEZF1 (IntAct) [PMID 35016035]; VPS72 (IntAct/BioGRID) [PMID 35140242]; VWA2 (IntAct/BioGRID) [PMID 28514442, 33961781]; WFS1 (IntAct) [PMID 32814053]; XRN2 (IntAct/BioGRID) [PMID 35140242]; YAP1 (IntAct/BioGRID) [PMID 35140242]; YTHDF2 (IntAct/BioGRID) [PMID 35140242]; YTHDF3 (IntAct/BioGRID) [PMID 35140242]; YWHAH (IntAct/BioGRID) [PMID 35140242]; ZBTB14 (IntAct/BioGRID) [PMID 35140242]; ZBTB24 (IntAct/BioGRID) [PMID 25416956, 29892012, 31515488, 32296183]; ZHX1 (IntAct/BioGRID) [PMID 35140242]; ZMYM4 (IntAct/BioGRID) [PMID 35140242]; ZNF148 (IntAct/BioGRID) [PMID 35016035, 35140242]; ZNF281 (IntAct/BioGRID) [PMID 35140242]; ZNF284 (IntAct/BioGRID) [PMID 35140242]; ZNF292 (IntAct) [PMID 35016035]; ZNF319 (IntAct/BioGRID) [PMID 35140242]; ZNF330 (IntAct/BioGRID) [PMID 32296183]; ZNF512 (IntAct/BioGRID) [PMID 35140242]; ZNF516 (IntAct/BioGRID) [PMID 35016035, 35140242]; ZNF518B (IntAct) [PMID 35016035].
KLF15 interacts with ZNF608 (IntAct/BioGRID) [PMID 35140242]; ZNF609 (IntAct/BioGRID) [PMID 35140242]; ZNF638 (IntAct/BioGRID) [PMID 35140242]; ZNF644 (IntAct/BioGRID) [PMID 35140242]; ZNF76 (IntAct/BioGRID) [PMID 32296183]; ZNF768 (IntAct/BioGRID) [PMID 35140242]; ZNF771 (IntAct/BioGRID) [PMID 35140242]; ZNF850 (IntAct/BioGRID) [PMID 35140242].